Organism: Rattus norvegicus
Source: miEAA, Cellular miRNAome Highly expressed mature

microRNAs (9):
rno-let-7f-5p rno-miR-100-5p rno-miR-125a-5p rno-miR-127-3p rno-miR-181a-5p rno-miR-22-3p rno-miR-27a-3p rno-miR-92a-3p rno-miR-99b-5p

microRNA set: Highly expressed in Placenta epithelial cell
